gluconokinase activity
Rattus norvegicus, Gene Ontology annotations

Catalysis of the reaction: D-gluconate + ATP = 6-phospho-D-gluconate + ADP + 2 H+.

Identifier: GO:0046316
Parent terms: is a kinase activity; is a phosphotransferase activity, alcohol group as acceptor
Aspect: molecular function
Evidence codes: IBA biological aspect of ancestor; IEA electronic annotation; ISO sequence orthology; ISS sequence or structural similarity

Genes annotated directly (1):
- Idnk (Idnk, gluconokinase): enables, IEA; ISS; IBA; ISO
